intestinal absorption
Mus musculus, Gene Ontology annotations

A process in which nutrients are taken up from the contents of the intestine.

Identifier: GO:0050892
Parent terms: is a digestive system process
Child terms with annotated genes: intestinal folate absorption (1); intestinal lipid absorption (11); intestinal hexose absorption (4); intestinal iron absorption (1)
Aspect: biological process
Evidence codes: IBA biological aspect of ancestor; IDA direct assay; IEA electronic annotation; IGI genetic interaction; IMP mutant phenotype; ISO sequence orthology; ISS sequence or structural similarity

Genes annotated directly (16):
- Aco1 (aconitase 1): acts upstream of or within, IGI with Ireb2 (occurs in intestine) PMID:18177727 | involved in, IEA
- Cd36 (CD36 molecule): involved in, IMP PMID:17507371
- Ddi2 (DNA-damage inducible protein 2): acts upstream of or within, IMP PMID:15601832
- F11r (F11 receptor): involved in, IMP PMID:23885123; IBA; IEA; ISO
- Fabp2 (fatty acid binding protein 2, intestinal): involved in, ISO; IEA
- Gcnt3 (glucosaminyl (N-acetyl) transferase 3, mucin type): acts upstream of or within, IMP (occurs in intestine) PMID:19349303
- Ireb2 (iron responsive element binding protein 2): acts upstream of or within, IGI with Aco1 (occurs in epithelial cell; occurs in intestine) PMID:18177727 | involved in, IEA
- Kcnq1 (potassium voltage-gated channel, subfamily Q, member 1): involved in, ISS; ISO
- Lep (leptin): involved in, ISS; IEA; ISO
- Mogat2 (monoacylglycerol O-acyltransferase 2): acts upstream of or within, IDA PMID:14966132
- Scarb1 (scavenger receptor class B, member 1): acts upstream of or within, IMP PMID:25701869
- Slc26a6 (solute carrier family 26, member 6): involved in, IMP PMID:22021714
- Slc35g1 (solute carrier family 35, member G1): involved in, ISS; IEA; ISO
- Slc52a3 (solute carrier protein family 52, member 3): involved in, IEA; ISO
- Slc5a1 (solute carrier family 5 (sodium/glucose cotransporter), member 1): acts upstream of or within, IDA PMID:15601832
- Vdr (vitamin D (1,25-dihydroxyvitamin D3) receptor): acts upstream of or within, IMP (occurs in duodenum) PMID:11687634

Genes annotated directly: involved in, ISO (4):
- Fabp1 (fatty acid binding protein 1, liver)
- Slco1a5 (solute carrier organic anion transporter family, member 1a5)
- Tjp2 (tight junction protein 2)
- Tmem237 (transmembrane protein 237)

Further genes annotated to more specific terms (14):
Abcg5, Abcg8, Cel, Ezr, Folh1, Heph, Ldlr, Lima1, Npc1, Npc1l1, Pls1, Pnlip, Ugcg, Vil1
